Organism: Candida albicans SC5314
Source: Gene Ontology annotations
Aspect: molecular function
Evidence codes: IBA biological aspect of ancestor; IMP mutant phenotype

Genes annotated directly (1):
- GDE1: enables, IMP PMID:24114876; IMP PMID:37843297; IBA

GO term: glycerophosphocholine phosphodiesterase activity
Catalysis of the reaction: H2O + L-1-glycero-3-phosphocholine = glycerol-3-phosphate + choline.
Identifier: GO:0047389
Parent terms: is a phosphoric diester hydrolase activity
